dol-P-Man:Man(1)GlcN-acyl-PI alpha-1,6-mannosyltransferase activity
Saccharomyces cerevisiae S288C, Gene Ontology annotations

Catalysis of the transfer of an alpha-D-mannosyl residue from dolichol-P-mannose to Man(1)-GlcN-acyl-PI, forming an alpha-(1->6)-D-mannosyl-D-mannose linkage. This transfers the second mannose to the GPI precursor.

Identifier: GO:0120563
Synonyms: glycosylphosphatidylinositol-mannosyltransferase II activity; GPI-MT-II activity
Parent terms: is a alpha-1,6-mannosyltransferase activity; is a GPI mannosyltransferase activity
Aspect: molecular function
Evidence codes: IBA biological aspect of ancestor; IGI genetic interaction; IMP mutant phenotype

Genes annotated directly (1):
- GPI18 (GPI-anchor transamidase GPI18): enables, IGI with UniProtKB:Q9NUD9 (part of GPI anchor biosynthetic process) PMID:15623507; IGI with UniProtKB:Q9NUD9 (part of GPI anchor biosynthetic process) PMID:15720390; IMP (part of GPI anchor biosynthetic process) PMID:15720390; IBA
